ISL2 (ISL LIM homeobox 2)
Homo sapiens, ChEA3 tissue library, pancreas

Content: genes co-expressed with the factor in samples of this tissue

Co-expressed genes (300):
PFAS, FAM53A, NCAPD2, MCM7, CAD, TYSND1, EPOP, ATP5MF-PTCD1, MCIDAS, MCM2, SHC1, DNAAF5, TP53, LMNB2, HASPIN, ZIC5, GJD3, ORC1, TP73, AHCY, RFWD3, OTX1, NOB1, OPRL1, CCDC102A,
CDT1, KIF24, MYBBP1A, SSR4P1, PSRC1, CDC25B, ENTREP3, SIGMAR1, EPHX4, SHMT2, PHF19, CIT, SLC1A5, ERFE, CDCA7L, NCAPD3, DNMT1, MEPCE, DTL, UCK2, KIF2C, GRK6, BCAR3, RAD54L, ULBP3,
FANCE, SNX18P7, ACOT7, CRTAP, NCAPH, TOP1MT, KIFC1, TEAD4, HYAL3, LMNB1, TCOF1, TEX19, KIF22, SIX1, INCENP, MCM4, NUP188, ABC13-48559800H2.1, TWNK, GEMIN4, ESPL1, HNRNPLP2, PPM1F, TICRR, ADISSP,
CDC25A, CENPO, ARMC6, PLK1, TSSK5P, LBX2, DLX4, NUP93, TUFM, MCTS2, MTHFD1, HROB, POGLUT3, SYDE1, NCAPG, SHMT1, PPRC1, CABLES2, CHAF1A, MCM10, ERCC2, ALDH4A1, UHRF1, MYBL2, ORAI1,
TEDC2, SAE1, FAM86JP, TFAP2A, BLM, SF3B3, KIF14, TMEM185B, DIAPH3, DCLRE1B, NCAPG2, SPAG5, PPP2R5D, TRERF1, SLC7A5, NDC1, HDGF, CHEK1, KIF11, KIF18A, UBQLN4, GINS1, DLK2, CMTM1, TRIP13,
EFTUD2, PRX, KIF15, ZIC2, ATAD3A, ENTR1, PPM1G, CCNF, TOMM40, SRM, DHFR, TYMS, PPP1CA, HCFC1, HNRNPA1P10, C1QL4, RP11-565P22.6, SHCBP1, ZC3H18, ADCY3, CDCA7, FOXM1, SUV39H1, RP11-496I2.5, RAET1K,
MCM3, NUP210, TACC3, UBQLN4P1, NLE1, STIL, COL6A4P1, H2AX, BRIP1, BTN2A3P, MCM6, VARS1, DNA2, RUVBL2, CDC20, PDCD11, RP11-424C20.2, TUBG1, CKAP2L, IRAK1, RCC1L, NDE1, FANCG, ZNRF2P2, PEX14,
NAT10, FADD, FAM86C2P, POP1, CDCA8, E2F8, PLK4, MYC, BCL2L12, NEMP1, COLGALT1, CKAP2, ASPM, POLD2, BUB1B, NOC2L, LTB4R2, POLA2, HSD17B1P1, PSAT1, CDC45, TMEM201, ATIC, RUMY3, XPO5,
TMPO, DUS2, IPO4, OSR2, ADAM11, NT5E, HEATR1, ZFP64, MARVELD1, RRP1B, CPSF4, DSCC1, CHST7, ZMYND19, RACGAP1, MTBP, CATSPER1, LAS1L, TROAP, USP5, EZH2, SPDYE12, PKN3, PRMT5, ZNF296,
TRIP6, CCT3, PRR11, RFX5, KIF20B, GPSM2, CPNE2, FASN, CARM1, TLR6, BUB1, DHX37, RP11-244F12.1, DLX1, SLC5A6, KIF20A, EXO1, FJX1, MRPL4, AURKA, CENPI, MRPL37, PRKDC, CKAP5, GATA2,
POLQ, FAM86C1P, ADARB1, SDHA, AKR7A2P1, TIGD3, BCAN, DLGAP5, CHST14, KNL1, ZNF696, COTL1, NSD2, SLC25A15, RFC2, SAC3D1, DDX12P, CDCA5, CHEK2, EEFSEC, RAD51, EME1, TMEM221, KIF4A, GART,
SLC7A5P1, POC1A, WRAP53, SIX4, AUNIP, CTU2, FASTKD4, WDR62, ALX3, C11orf68, CCDC15, NOP2, NOLC1, P2RX5, SSRP1, PYCR1, GDF1, HMBS, NDC80, TRAIP, C9orf40, SMC4, NEMP2, FDXR, TUBB4B
